Organism: Homo sapiens
Source: Enrichr library Orphanet Augmented 2021
Set type: genes associated with a disease
Resource: http://www.orphadata.org/

Genes (101):
LARS1, TARS1, GFM1, DCAF13, LARP4, DHX15, RPF2, YME1L1, FASTKD2, TRUB1, FARSB, RARS1, NOC3L, IPO7, G3BP1, WDR36, NUDCD1, HSPA9, CEBPZ, CANX, U2SURP, NDUFS1, GART, MTREX, NAA15,
NOL11, CAND1, WDR43, WDR75, UTP15, GUF1, SUCLA2, IBTK, UCHL5, MRPL3, NUP133, RRP15, DNM1L, PNPT1, HEATR1, IARS2, NOL10, RPE, MRPS22, DLD, PRMT3, PSMD14, MRPL19, HBS1L, NARS2,
LRPPRC, RRN3, DARS2, FH, MAK16, PDHX, UBE3C, TOMM70, CCDC47, KRR1, CSE1L, TFRC, MRPS30, GTF3C3, IDE, BMS1, MTDH, IMMT, PUS7, WDR3, POLR1B, NAA50, SELENOI, GFM2, DDX1,
OPA1, IARS1, PSMD12, ABCE1, ATL2, DLAT, NCBP1, PSMD1, POLR3B, UTP20, MRPS35, NARS1, TSR1, WDR12, GTPBP4, TFAM, NUP35, AFG3L2, MTIF2, NAA35, NMD3, EIF2S1, OTUD6B, NAA25, SLC30A9,
EPRS1

Gene set: Hepatoencephalopathy due to combined oxidative phosphorylation defect type 1 ORPHA:137681
